# LISURIDE

Organism: Homo sapiens
Source: DSigDB
Evidence: PubChem bioassay activity

Targets (8):
- HTR2A (5-hydroxytryptamine receptor 2A)
- HTR2C (5-hydroxytryptamine receptor 2C)
- HTR6 (5-hydroxytryptamine receptor 6)
- HTR2B (5-hydroxytryptamine receptor 2B)
- ABCB1 (ATP binding cassette subfamily B member 1)
- HTR1A (5-hydroxytryptamine receptor 1A)
- HTR1D (5-hydroxytryptamine receptor 1D)
- HTR1B (5-hydroxytryptamine receptor 1B)
